PEX5L-AS2
Homo sapiens, Enrichr library lncHUB lncRNA Co-Expression

Set type: genes whose expression correlates most with the named gene across public RNA-seq samples
Resource: https://amp.pharm.mssm.edu/lnchub/

Genes (100):
ZNF385D, DENND1B, RIMS1, TPRG1, OR51I2, ARHGAP35, NBPF14, NLK, ELOA3P, SPPL2C, NOTCH2NLA, NOS1AP, TP53TG5, KIAA1328, KIAA0825, NBPF10, RABEP1, PRSS35, RGS22, ERBB4, NBPF26, SORCS1, ARHGAP32, NR2E3, ZNF587B,
TEX53, MINDY4B, TMA16, TMEM144, OR4K15, USP17L2, ANKRD36, PEX5L, TOGARAM1, POTEC, MARCHF1, LPAR1, MAP2K4, TKTL2, C20orf144, CEP350, DNAH14, ANKRD12, CCDC7, CT62, LYPD6, EFCAB6, NBPF4, ZNF407, NPY1R,
PSD3, OR52W1, BTRC, POTED, DUX4, ZBED6, SNX13, GREB1L, ZBTB37, STH, NPY5R, AFG2A, HERC1, HYDIN, ZNF727, ZNF484, ANKRD30A, ULK4, SPATA31G1, OR13G1, MYO3B, CCDC158, ASH1L, NBPF19, GAD1,
NBPF6, NEK10, ZNF236, USP17L7, GARIN6, SPTAN1, ADAM20, AUTS2, DCDC1, LRP2, EVL, DNAAF11, SYTL2, ALMS1, NBPF20, CCDC126, ANKRD36B, ELOA3BP, HMBOX1, PCM1, NBPF11, SIK3, ANKS1B, CLMN, TTC6
